Factor: Cdk9 (cyclin dependent kinase 9)
Species: Mus musculus
Database: ChIP-Atlas target genes
Method: ChIP-seq peaks within 1 kb of the transcription start site, averaged over public experiments; at most 1,000 genes are listed

Genes ranked by mean peak score (1000):
Sspn, Polr2a, Oasl1, H3c14, H3c15, H4f16, H2ac19, H2ac18, Asmt, H4c3, H3f3b, H4c18, H4c14, Cxcl1, Eif1, Cwc22, Errfi1, Actb, Ddx5, Cep95, Atf4, H1f2, Mat2a, Mt1, Ubc,
H4c4, Actg1, H3c6, Klf7, Fth1, H1f4, Eapp, Eef1a1, Hnrnpa2b1, Cbx3, H3c13, H2bc18, H3c11, Junb, Fyco1, Tob1, Srsf7, Ppp1r10, Hspa8, Ier3, Mt2, Zfand5, Hspa5, Arf6, Rpl3,
H2bc6, Btg1, Mrps18b, Ctnnb1, Pgk1, Nfkbia, Dusp1, Dynlt2a2, Dynlt2a3, Egr1, Tsc22d1, Nabp1, Ppia, Ubb, Slc35e3, H4c17, Poldip3, Raly, Vim, H2bc21, H2ac21, H2ac20, Mcl1, Id3, Tcte3,
Nr4a1, Fam53c, Gtf3c6, Mdm2, Ddit4, Sp1, Ier2, Cited2, Ftl1, H4c9, Srsf2, Mfsd11, Ifrd1, Thbs1, Ermard, Zyx, Adamts1, H4c8, Dusp5, Vcl, Chac1, H3c4, Calm1, Fus, Zfp36l1,
Rplp0, Sdc4, Cebpd, Sqstm1, H3c10, Slc38a2, Herpud1, Nfkbiz, H3c2, Cirbp, Btg2, Tpt1, Pnrc1, Cltc, Ccnl1, Prdx1, Unk, H1f3, Id1, Ulk2, Scrib, Ppp1r12a, BC005537, Dnajb4, Ccn1,
Fos, Znfx1, Txnip, Zfp36l2, Vmn2r4, Flot1, Cebpb, Calcoco1, Tuba1c, Uspl1, Srsf5, Odc1, Drc8, Clec2d, Yeats4, Cdkn1a, Nfat5, Ptp4a1, Pcif1, Sfi1, Plk2, Rps29, Tuba1a, Sik1, Rbm39,
Litaf, Sgk1, Fubp1, Tpm1, H2bc4, H2ac6, H2ax, Srsf6, Dnaja1, Ap1g1, Serpine1, Rps20, Hsp90aa1, Dnajb1, Ddx3x, Pcbp1, Srsf3, Slc25a4, Palld, Nudt13, Ermardl2, Tuba1b, Slc3a2, Ptgs2, Epc1,
Tti2, Ddx23, Rhob, Tiparp, Hsp90ab1, H4c11, Tmem123, Banp, Nup62, Il4i1b, Atf5, Timp2, Ints6, Myl12a, B2m, Hnrnph1, Cdc42, Ywhaz, Rgs2, Serinc3, Rptor, Ccl7, Pabpc1, Gorasp2, 9430015G10Rik,
Fn1, Klf6, Zfp869, Gpx1, Eif5, Phlda1, Snx17, Eif2b4, Ccl2, Mrpl44, Hapstr1, Taf4, Tra2a, Gtf2b, Calm2, Pole4, Dync1i2, Cnot1, Zfp36, Dstn, Larp4, Napepld, Rsrp1, Insig1, Eif4a1,
H4c1, Itgb1, Smim10l1, Lmna, Cdk12, Kmt2e, Nucleolin, Rsrc2, Kntc1, Ier5, Selenop, Rap1b, Stat3, H3c7, Zfp963, Phlda3, Pdlim5, Emd, Itga5, Sde2, Ermardl1, Gm13285, Coq10b, H2bc13, H2ac13,
Aaas, Erdr1x, H2-L, H2-D1, Tmsb4x, Myh9, Phf12, Tmed2, Csf1, Urgcp, Setd5, Ep400, Hmgb2, Tex14, Amn1, Nfe2l2, Zfp1, Hnrnpab, Hexim2, Chmp4b, H2bc12, H2ac12, Hif1a, Gapdh, Esyt2,
Zc3h6, Ndufs7, Resf1, Zfp868, Ddit3, Pkd1, Prcc, Gm13290, Gm13289, Jun, Crem, Col1a1, Retsat, Elmod3, Ppp1r15a, Plekha4, Mknk2, Slc25a3, H1f0, Zfp143, Zfp655, F3, Wsb1, Rdm1, Tob2,
Cxcl5, Gem, Trib3, Rps12, Nufip2, Zbtb37, Rnft1, Actr3, Eif3a, Mettl25, Ccdc59, H4c2, Eif3c, Eif4g2, Cfl1, Crebzf, Ppp1r2, Gls, Irf1, Opa1, Baiap2, Kmt5b, Adnp, Ywhag, Glul,
Slbp, Dgat1, Tra2b, Rpl10a, H2bc24, H2bc23, H2ac24, H2ac23, Pprc1, Pdlim7, Chchd2, Csrnp2, Rheb, Fam227b, Dtwd1, Usp48, Son, Gart, Snx5, Mgme1, Egr2, Ugdh, Tmsb10, Map2k2, Wnk1,
Sec61a1, Gadd45g, Pdss2, Trp53rkb, Rabgef1, Bach1, Arrdc2, Ctsl, Rnf19b, Mtf2, Atp2a2, Ldha, Slc9a1, Cpsf1, Zfp207, Sptan1, Birc2, Raf1, Grcc10, H2bc15, H2ac15, Eef2, Ptpn2, Csnk1a1, Chrac1,
Hmox1, Srsf1, Hnrnpa1, H3c3, Cbx5, Zfp866, Ndel1, Top1, Fstl1, Morf4l1, Ddx59, Ptms, Sp3, Lbh, G3bp1, Mterf1b, Map1lc3b, Sfpq, Gtf2a1, Piezo1, Calr, Slc39a10, Ep300, Rock2, Nfyc,
Homer1, Kctd5, Ubxn1, Arl14ep, Pcna, Txnl1, Sod1, Eif2b5, Gsto1, Klf2, Ddx39b, Slc2a1, Mbnl1, Txn1, Bmal1, Nsrp1, Matcap2, Nedd8, Gmpr2, Pim3, Arih1, Sub1, Dynll1, H4c12, Cpeb2,
Taf13, Phb1, Hmgn2, Adprh, Pcnp, H2-K1, Gadd45a, Pknox1, Pbld2, Hnrnph3, Ahnak, Dusp2, Vegfa, Aff4, Hipk3, Atp6v1h, Gadd45b, Sppl2a, Sf3b1, Ufl1, Selenot, Htra2, Ccdc88a, Zfp637, Galk2,
Wbp4, Gm13288, Elf1, Acta2, Cops2, Gm13287, Gabpb2, Fasn, Sepsecs, Eif4e2, Sned1, Frmd6, Hdlbp, Lrrc8a, Polr2m, Col4a2, Col4a1, Slc5a3, Mrps6, Rpl9, Lias, Tmem175, Slc25a32, Gak, Dcaf13,
Rab5if, Rps3a1, Ets2, Vdr, Pten, Zfat, H2bc9, Mmaa, Chmp6, Nsfl1c, Hexim1, Npm1, Hnrnpa3, Prrc2a, Parva, Map2k4, Ube2j2, S100a10, Rab11b, Ppm1a, Mtg1, Ifi211, Adpgk, Rpl17, Fosl2,
Sik2, Letm2, Ubald1, Ncbp2, Gpx4, Ncbp2as2, Rmi1, Hnrnpk, Pigl, Ncor1, Kansl2, Atp6v0c, Pafah1b1, Atf1, Scaf1, Lox, Rfx3, Hspa4, Dusp11, Ppp6c, Ptma, Ap2m1, Ranbp2, Cct8, Tbcd,
Ndfip1, Ccng1, Sharpin, Maf1, Sec62, Dpy19l4, Wdr70, Mmadhc, Hmgcr, Rabl6, Arl8b, Psmd7, Pnp, Kat7, Eci1, N4bp2l2, Btaf1, Rab1a, Lrif1, Brwd1, Adnp2, Tut7, P4ha1, Mrpl19, Dcp1a,
Spindoc, Atp5mc2, Rps27rt, Rab13, Zcwpw2, Rnf10, Oat, Cct2, Azi2, Socs3, Paxip1, Tmem87b, Clk1, Cox20, Rbks, Babam2, Tcf25, Fbxl3, Cap1, Rpl41, Saraf, Hspa9, Aacs, Rfc4, Jak1,
Mterf1a, Gars1, Calu, Rps6, Tab1, Angptl4, Nop14, Grk4, Jund, Rab7, Trmt44, Ddb1, Rps8, Btrc, Ncln, Trib1, Crebl2, Uhmk1, Phf20l1, Ndufa9, Rab33b, Ctdp1, Ankrd11, Ttc41, Hsp90b1,
Elk4, Anln, St3gal2, Ywhae, Filip1l, Smg5, Fam43a, Arl15, Rrn3, Rdh14, Mrpl39, Chka, Tubb4b, Atf6, Srrm2, Ndufs4, Ppp1ccb, Ppp1cc, G3bp2, Egr3, Knl1, Gm13275, Cct4, Rnf34, Snx18,
Rpl5, Serbp1, Dffa, Degs1, Gstp1, Fem1b, Irs2, Fitm2, Stau1, Luc7l, Cul1, Notch2, Secisbp2l, Gmfb, Fosb, Ccnt1, Arf1, Cotl1, Pitpna, Adrm1, Sugct, Mplkip, H3f3a, Rpl38, Puf60,
Rplp1, Lrp6, AW549877, Rprd2, Cd164, Prnp, Prn, Med6, Arf4, Amdhd2, Zdhhc1, Ndufaf5, Esf1, Anapc5, Srp19, Nubp1, Nrf1, Xtbd1, Tsnaxip1, Ranbp10, Ilf2, Sox9, Relb, Ppp4r3b, Pdia3,
Catsper2, Nme1, Mif, Aven, Ing1, Mylip, Ero1a, Atg10, Tbc1d13, Klhl24, Tada3, Arpc4, Rraga, Mapkbp1, H2bc8, H2ac8, Gas1, Ube2d3, Prkar1a, Kif2c, Pdcd7, Kat6a, Twf1, Ppp2cb, Rras,
Cald1, Atp5mc3, Fbxl18, Trmo, Tubb6, Alyref2, Jpt1, Slc12a4, Tmf1, Susd6, Washc4, Rbl2, Rad54l2, Csgalnact2, Pkm, Ndufb8, Lgals1, Plec, Gm13279, Gm13278, Pigq, Ahcyl1, Tmem248, Terf2, Lima1,
Trdmt1, Tpm4, Cnbp, Birc6, Atp5po, Rab43, Lnpep, Zfp959, Snrpd3, Gucd1, Gatb, Dnajb12, Zfp644, Aff1, Trir, Ier5l, Bcl7b, Gmeb2, Peli1, Cenps, Rpl23, Gspt1, Flcn, Smg8, Rbm3,
Kpnb1, Eprs1, Zswim6, Pigu, Gnas, Rbm33, Oga, Mthfd2, Arl4d, Usp16, Ankrd17, Usp38, Ube2h, Rel, Psmb2, Rcn2, Hnrnpdl, Chordc1, Rpl13, Malsu1, Dennd6a, Tm9sf3, Drg2, Cpsf6, Nars1,
Mapk1ip1l, Copb1, Zc3h11a, Zbed6, S100a6, Caprin1, Bclaf1, Arl2bp, Pomp, Ndufs3, Kbtbd4, Ahctf1, Seh1l, Ifrd2, Dip2b, Ube3b, Kctd10, Get4, Slc16a1, Ppp2r3a, Hnrnpm, Rgl1, Hmgn1, Fmc1, Arpc5,
Zc3h4, Zfp706, Zmat1, Ppp1cb, Aasdh, Bcl2l13, Rubcn, Rab21, Polg2, Ube2z, Marf1, Trap1, Nsun6, Arl5b, Dhx33, Slc7a1, Krr1, E4f1, Slc7a5, Mapk1, Ccdc107, Flnc, Mff, Hnrnpc, Pskh1,
Eif4ebp1, Cul5, Enc1, Camk2d, Trim39, Marchf5, Cpeb3, Nagk, Ube2l3, Tpp2, Pim1, Zfp119b, Sun2, Pold3, Tsfm, Arid5a, Snrpc, Rtn4, Rpl15, Nkiras1, Vamp2, Rbm17, Oaz1, Dnttip2, Csrnp1,
Bud13, Caprin2, Lemd2, Pradc1, Get1, Cct7, Smim30, Csde1, Tmem39a, Sart3, Rbbp6, Iscu, Dars1, Nptn, Ddx17, Srcap, Taf1d, Smad1, Psmd12, Fam193a, Dhx16, Bkgd, Pdk4, Niban2, Wtap,
Usp53, Txndc11, Birc3, Srek1, Smarca4, Matr3, Lrrc58, Ell2, Cd248, Creb1, Tmem11, Tmed5, Rpl22l1, Frs2, Cstf3, Ccdc18, Smarca5, Ggps1, Arid4b, Fscn1, Plag1, Ube2v2, Serinc1, Trp53inp1, Lcn2,
Crk, Mtmr10, Por, Plekho2, Dnaja2, Ube2g1, Hsph1, Trp53rka, Tax1bp1, Rnf111, Map3k6, Ttc4, Fastkd1, Ubap2l, Nup153, Aars1, Ltap1, Tmem183a, Ppp2ca, Hemk2, Srxn1, Pafah1b2, Mrpl21, Ighmbp2, Blmh,
Trrap, Ssbp1, Mmp2, Timm13, Pdp1, Dynll2, Rpia, Proser1, Nhlrc3, Mob1a, Kctd20, Ifng, Azin1, Slc72a1, Clptm1l, Med13, Naa38, Cyb5d1, Ube2d2a, Rpl10, Rab22a, Clk4, BC049762, Tm2d1, Pakap,
Sbf2, Rtn3, Fermt2, Bri3, Hbp1, Rhot1, Mtmr2, Rps23, Med7, Lonp1, Catsperd, Klf10, Dhx9, Rnf7, Luc7l2, Gtf3c3, Paip2, Dmap1, Dido1, Stx16, Spg11, Rnpc3, Nfe2l1, Lrrc59, Arpc2,
Smim14, Slc5a6, Atraid, Champ1, Gpr19, Tbrg1, Slc20a1, Hlcs, Snw1, Uap1, Cdr2l, P4hb, Gpat4, H2bc22, H2ac22, Etf1, Ppp3cb, 5730455P16Rik, Bod1l, Sass6, Mak16, Thrap3, Rfx1, Dazap2, Ubn1
